nuclear migration along microfilament (GO:0031022)
Homo sapiens, miEAA, GO Annotations indirect mature

microRNAs (47):
hsa-let-7b-5p, hsa-miR-1-3p, hsa-miR-103a-3p, hsa-miR-107, hsa-miR-1226-3p, hsa-miR-130a-3p, hsa-miR-130b-3p, hsa-miR-148b-3p, hsa-miR-155-5p, hsa-miR-193b-3p, hsa-miR-21-5p, hsa-miR-222-3p, hsa-miR-26b-5p, hsa-miR-27a-3p, hsa-miR-301a-3p, hsa-miR-301b-3p, hsa-miR-30c-5p, hsa-miR-335-5p, hsa-miR-34a-5p, hsa-miR-3660, hsa-miR-3666, hsa-miR-376a-5p, hsa-miR-3944-5p, hsa-miR-4286, hsa-miR-4295,
hsa-miR-4310, hsa-miR-4433a-3p, hsa-miR-4504, hsa-miR-454-3p, hsa-miR-4671-3p, hsa-miR-4768-3p, hsa-miR-4778-3p, hsa-miR-484, hsa-miR-485-5p, hsa-miR-542-3p, hsa-miR-543, hsa-miR-548b-3p, hsa-miR-5581-3p, hsa-miR-665, hsa-miR-6777-3p, hsa-miR-6808-3p, hsa-miR-6840-3p, hsa-miR-6872-3p, hsa-miR-7106-3p, hsa-miR-7157-5p, hsa-miR-758-3p, hsa-miR-9-5p
